Organism: Homo sapiens
Source: DoRothEA, low-confidence levels D and E
Confidence scale: A (highest, curated) to E (lowest, predicted from motifs or co-expression)

Confidence E, positive mode of regulation (213):
TUBGCP5, MFSD8, SENP6, RMP64, TNRC6A, TTC32, ATG101, TBP, ZNF789, ANAPC2, TRAPPC13, LYPLAL1, POC5, NEK3, IMMP1L, ZNF383, ALKBH3, TECTA, COX11, NRDE2, MASP2, SLC4A5, CDNF, NSMCE4A, EPX,
TTC34, MDC1, ZKSCAN3, ZNF75A, FKTN, ZNF33A, ZNF554, RBIS, PSME3IP1, ZNF839, VPS29, FAM218A, ZNF362, VMA22, DNAI4, EXOSC10, RCOR3, FAM204A, C8orf44, ZNF175, CALB1, POLR3F, ZNF85, ZNF662, POLI,
LRIG2, ATG14, ZNF461, LYRM9, USP16, ALG10B, GHRL, RELCH, MBD6, GRM2, ZNF491, KCTD18, ZMYM6, STK31, NPEPL1, EDRF1, ZNF599, USP40, CARF, FXYD7, ATAD5, CCT6B, ICA1L, RBBP6, ZKSCAN8,
FBXO4, TUBGCP3, KIF22, RBM45, PRR22, AMY2B, GOLGA8N, BBS4, ZNF530, VPS39, ERMAP, SENP7, SAAL1, MTCP1, ZXDC, FAHD2A, DHX58, DDX19B, C6orf163, ZNF251, INHA, RMDN1, C17orf75, ERCC3, PPIP5K2,
ZBTB8A, MTHFSD, FRS3, ETAA1, PIGB, BBS2, NDUFA7, OSGEP, ZNF75D, TENT2, EXOSC9, ZNF517, GARIN1A, ZNF7, CIRBP, LBHD1, NIT2, SKOR1, RNF170, ZNF18, MED23, USP51, NHLRC3, RNF135, GTF2IRD2,
FKBP4, GLT8D1, CCDC122, TPH1, ENOSF1, SAPCD1, PPWD1, ELAC1, ORMDL1, PEX1, IQCC, IQCN, SMIM7, RPGRIP1, ARHGEF9, SGPP2, NUTM2D, LRRC39, FPGT-TNNI3K, LRRC34, FANCM, ZNF224, RMDN2, NBPF12, ZNF441,
TBCEL, CWF19L1, ZDHHC6, FGFBP3, ZNF740, TADA2A, FBXL9P, ZNF682, ERMARD, CCER2, SEPSECS, YAE1, GIGYF1, ZNF43, FAM76A, SEC22A, HNRNPA1L2, IFT88, RSPH4A, MTFR2, EXOG, STEEP1, GTF2IRD2B, COQ6, DHRS12,
ANGEL2, PHF7, THAP6, SLF2, ZNF302, H1-7, HEXIM2, ZSCAN25, ZNF606, PJVK, ZMAT1, DHX57, FBXO43, COA5, CCDC39, TPP2, KRABD1, ZNF3, TATDN3, ZNF747, ZNF763, ORC3, TRIM39, LASP1NB, UPF3A,
ACBD6, IDNK, BBOF1, LUC7L2, APOM, ZNF432, ZNF736, ZBED5, CCDC188, ZNF268, SAXO2, ZNF396, GPALPP1

Transcription factor: ZNF596 (zinc finger protein 596)
